Arthritis, Reactive
Homo sapiens, DisGeNET, all sources

UMLS: C0085435
Class: Disease or Syndrome

Score below 0.1, mostly text-mined (63):
HLA-B, IFNG, IL17A, TRBV20OR9-2, CCR5, CRP, HLA-DRB1, HSPD1, IL10, SLC11A1, TAP2, TRB, TLR4, TNF, RBM45, BCL2, COMP, CRYGD, CYP1A1, FHL1, FLNB, FN1, GLI2, CFH, HLA-C,
HRAS, HSPA1L, IL2RA, IL4, CXCL8, IL18, ISG20, KIR2DL1, KIR2DL2, KIR2DS1, MARK1, MMP3, PTGS2, CCL21, CXCL5, SOD2, TAP1, TLR2, TP53, CDR3, USO1, MARCO, PDLIM7, RPL23, NCR2,
NXF1, SEC14L2, HPLH1, TRBV16, TRBV7-9, TRBC1, HSPA14, IL23A, KIR2DL5A, TET1, PCBD2, CTHRC1, KIR2DL5B
